microRNA set: RP3-475N16.1
Species: Homo sapiens
Database: miEAA, NPInter precursor

microRNAs (1):
- hsa-mir-421
